Disease: Raynaud Disease
Species: Homo sapiens
Database: DisGeNET, all sources
UMLS: C0034734
Class: Disease or Syndrome

Score 0.3 or more (3):
GSTM1, GSTT1, IFNA2

Score below 0.1, mostly text-mined (4):
- IL1A (interleukin 1 alpha)
- IL1B (interleukin 1 beta)
- POR (cytochrome p450 oxidoreductase)
- VEGFA (vascular endothelial growth factor A)
